Organism: Homo sapiens
Source: singleCellBase
Tissue: Multiple tissues

Markers, PMID 32903321 (1):
- KRT8 (keratin 8)

Markers, PMID 32903321 (1):
- RBP4 (retinol binding protein 4)

Cell type: Epithelial cells, Multiple tissues
Subtypes: Glomerular parietal epithelial cells; Parietal epithelial cells/loop of henle
Papers: Localization of Cell Receptor-Related Genes of SARS-CoV-2 in the Kidney through Single-Cell Transcriptome Analysis
